# DNA replication, removal of RNA primer

Organism: Homo sapiens
Source: Gene Ontology annotations
Aspect: biological process
Evidence codes: IBA biological aspect of ancestor; IDA direct assay; IEA electronic annotation

Removal of the Okazaki RNA primer from the lagging strand of replicating DNA, by a combination of the actions of DNA polymerase, DNA helicase and an endonuclease.

Genes annotated directly (3):
- DNA2 (DNA replication helicase/nuclease 2): involved in, IDA PMID:18995831
- FEN1 (flap structure-specific endonuclease 1): involved in, IDA PMID:18995831; IEA
- RNASEH1 (ribonuclease H1): involved in, IBA

Identifier: GO:0043137
Synonyms: Okazaki initiator RNA removal
Parent terms: is a RNA catabolic process; part of DNA replication
